HILPDA (Homo sapiens): relations recorded in curated interaction databases

HILPDA interacts with BDKRB1 (IntAct/BioGRID) [PMID 28298427]; E2F1 (BIND) [PMID 12808131]; FZD10 (IntAct) [PMID 15930302]; GET3 (IntAct/BioGRID) [PMID 25416956]; HNRNPH1 (BioGRID) [PMID 26760575]; TAF1 (BIND) [PMID 12808131].